Organism: Mus musculus
Source: singleCellBase
Tissue: Striatal

Markers, PMID 32681824 (1):
Ttr

Cell type: Secretory cells, Striatal
Subtypes: Secretory ependymal
Papers: Cell Type-Specific Transcriptomics Reveals that Mutant Huntingtin Leads to Mitochondrial RNA Release and Neuronal Innate Immune Activation
